# pseudouridine synthesis

Organism: Pseudomonas aeruginosa PAO1
Source: Gene Ontology annotations
Aspect: biological process
Evidence codes: IBA biological aspect of ancestor; IEA electronic annotation

The intramolecular conversion of uridine to pseudouridine within an RNA molecule.

Genes annotated directly (1):
- PA3626 (tRNA pseudouridine synthase D): involved in, IEA; IBA

Genes annotated directly: involved in, IEA (10):
- truA (tRNA pseudouridine synthase A)
- PA3179 (ribosomal large subunit pseudouridine synthase B)
- truB (tRNA pseudouridine synthase B)
- PA1110 (hypothetical protein)
- rluA (pseudouridine synthase)
- rluC (ribosomal large subunit pseudouridine synthase C)
- PA0733 (16S rRNA pseudouridine(516) synthase)
- PA2043 (hypothetical protein)
- PA3968 (pseudouridine synthase)
- rluD (pseudouridine synthase)

Identifier: GO:0001522
Synonyms: pseudouridylation
Parent terms: is a RNA modification
Child terms with annotated genes: rRNA pseudouridine synthesis (7); tRNA pseudouridine synthesis (3); mRNA pseudouridine synthesis (2)
